Gene list: FGFR3 mutant receptor activation
Species: Homo sapiens
Database: Harmonizome dataset Reactome Pathways 2024
Link: https://reactome.org/PathwayBrowser/#/R-HSA-2033514
Set type: pathway
Association: protein-pathway associations from curated pathways
Measurement: association by literature curation

Genes (12):
- FGF1 (fibroblast growth factor 1)
- FGF16 (fibroblast growth factor 16)
- FGF17 (fibroblast growth factor 17)
- FGF18 (fibroblast growth factor 18)
- FGF2 (fibroblast growth factor 2)
- FGF20 (fibroblast growth factor 20)
- FGF23 (fibroblast growth factor 23)
- FGF4 (fibroblast growth factor 4)
- FGF5 (fibroblast growth factor 5)
- FGF8 (fibroblast growth factor 8)
- FGF9 (fibroblast growth factor 9)
- FGFR3 (fibroblast growth factor receptor 3)
